glutathione disulfide oxidoreductase activity
Candida parapsilosis CDC317, Gene Ontology annotations

Catalysis of the reaction: 2 glutathione + electron acceptor = glutathione disulfide + electron donor.

Identifier: GO:0015038
Synonyms: glutathione disulphide oxidoreductase activity
Parent terms: is a disulfide oxidoreductase activity
Aspect: molecular function
Evidence codes: IEA electronic annotation

Genes annotated directly (3):
- CPAR2_208780 (monothiol glutaredoxin): enables, IEA
- GRX3 (monothiol glutaredoxin): enables, IEA
- CPAR2_301260 (glutaredoxin): enables, IEA
